lysobisphosphatidic acid metabolic process
Xenopus laevis, Gene Ontology annotations

The chemical reactions and pathways involving a lysobisphosphatidic acid. A lysobisphosphatidic acid is a lysophosphatidic acid having the unusual property of a phosphodiester moiety linked to positions sn-1 and sn1' of glycerol; and two additional fatty acids esterified to the glycerol head group.

Identifier: GO:2001311
Synonyms: bis(monoacylglycerol) hydrogen phosphate (BMP) metabolic process; bis(monoacylglycerol) hydrogen phosphate (BMP) metabolism; bis(monoacylglycerol) hydrogen phosphate metabolic process; bis(monoacylglycerol) hydrogen phosphate metabolism; LBPA metabolic process; LBPA metabolism
Parent terms: is a glycerophospholipid metabolic process; is a alditol phosphate metabolic process
Aspect: biological process
Evidence codes: ISS sequence or structural similarity

Genes annotated directly (2):
- abhd6.L (abhydrolase domain containing 6 L homeolog): acts upstream of or within, ISS
- abhd6.S (abhydrolase domain containing 6 S homeolog): acts upstream of or within, ISS
